Organism: Drosophila melanogaster
Source: Gene Ontology annotations
Aspect: biological process
Evidence codes: IEA electronic annotation; IEP expression pattern; IGI genetic interaction; IMP mutant phenotype; TAS traceable author statement

Genes annotated directly (26):
- C3G (C3G guanyl-nucleotide exchange factor): involved in, IMP PMID:20209136
- E(spl)mdelta-HLH (Enhancer of split mdelta, helix-loop-helix): involved in, IMP PMID:24632433
- exd (extradenticle): involved in, IMP PMID:22975331
- Git (G protein-coupled receptor kinase interacting ArfGAP): involved in, IMP PMID:18996366
- how (held out wings): involved in, IMP PMID:9118803
- hth (homothorax): involved in, IMP PMID:22975331
- htl (heartless): involved in, IMP PMID:9187139
- insc (inscuteable): involved in, IMP PMID:7615665
- lbe (ladybird early): involved in, IGI with lbl PMID:18056427
- lmd (lame duck): involved in, IMP PMID:11486054; IMP PMID:11714674
- Msp300 (Muscle-specific protein 300 kDa): involved in, IMP PMID:18056427
- Obsc (Obscurin): involved in, IEA
- org-1 (optomotor-blind-related-gene-1): involved in, IMP PMID:22318630
- pav (pavarotti): involved in, IMP PMID:19297411
- rt (rotated abdomen): involved in, IMP PMID:20644630
- salm (spalt major): involved in, IMP PMID:22975331
- sd (scalloped): involved in, IMP PMID:18987343
- sls (sallimus): involved in, IMP PMID:10934048; IEP PMID:9548712; IEA
- sr (stripe): involved in, IMP PMID:17166919
- tum (tumbleweed): involved in, IMP PMID:19297411
- tw (twisted): involved in, IMP PMID:20644630
- tx (taxi): involved in, TAS PMID:11486054
- Ubx (Ultrabithorax): involved in, IMP PMID:22975331
- unc-45 (uncoordinated 45): involved in, IMP PMID:21285246
- vg (vestigial): involved in, IMP PMID:18987343
- vkg (viking): involved in, IMP PMID:18056427

Further genes annotated to more specific terms (89):
- Pkg21D (Protein kinase, cGMP-dependent at 21D)
- lola (longitudinals lacking)
- fln (flightin)
- His2A:CG33850 (histone H2A)
- Tsp (Thrombospondin)
- His2A:CG33844 (histone H2A)
- Kdm5 (Lysine demethylase 5)
- Sply (Sphingosine-1-phosphate lyase)
- His2A:CG33838 (histone H2A)
- Ced-12 (Ced-12)
- Gug (Grunge)
- nom (numerous disordered muscles)
- ast (asteroid)
- slow (slowdown)
- ewg (erect wing)
- kon (kon-tiki)
- pyr (pyramus)
- crp (cropped)
- His2A:CG33829 (histone H2A)
- Mhc (Myosin heavy chain)
- drl (derailed)
- hts (hu li tai shao)
- rhea (rhea)
- spdi (split discs)
- kn (knot)
- Rac1 (Rac1)
- His2A:CG33826 (histone H2A)
- CAP (CAP)
- ths (thisbe)
- Kdm2 (Lysine demethylase 2)
- Tl (Toll)
- akirin (akirin)
- His2A:CG33817 (histone H2A)
- spz (spatzle)
- EloB (Elongin B)
- mew (multiple edematous wings)
- nau (nautilus)
- bsd (back seat driver)
- His2A:CG33835 (histone H2A)
- sing (singles bar)
- Ilk (Integrin linked kinase)
- Sin3A (Sin3A)
- Poxm (Pox meso)
- wupA (wings up A)
- pll (pelle)
- ebd1 (earthbound 1)
- parvin (parvin)
- mir-92b (mir-92b stem loop)
- chn (charlatan)
- ebd2 (earthbound 2)
- Stat92E (Signal-transducer and activator of transcription protein at 92E)
- His2A:CG33808 (histone H2A)
- Alh (Alhambra)
- CG14260 (uncharacterized protein)
- if (inflated)
- His2A:CG33865 (histone H2A)
- His2A:CG33832 (histone H2A)
- His2A:CG33820 (histone H2A)
- Rac2 (Rac2)
- lms (lateral muscles scarcer)
- polo (polo)
- wech (wech)
- ap (apterous)
- skd (skuld)
- cora (coracle)
- His2A:CG31618 (histone H2A)
- His2A:CG33862 (histone H2A)
- mys (myospheroid)
- ens (ensconsin)
- Khc (Kinesin heavy chain)
- Cf2 (Chorion factor 2)
- CG8578 (uncharacterized protein)
- nsl1 (non-specific lethal 1)
- Gyc76C (Guanylyl cyclase at 76C)
- eya (eyes absent)
- His2A:CG33823 (histone H2A)
- mas (masquerade)
- Mef2 (Myocyte enhancer factor 2)
- fliI (flightless I)
- Grip (Glutamate receptor interacting protein)
- dnt (doughnut on 2)
- coro (Coronin)
- His2A:CG33841 (histone H2A)
- mbc (myoblast city)
- tub (tube)
- Abi (Abelson interacting protein)
- CG5800 (uncharacterized protein)
- His2A:CG33847 (histone H2A)
- His2A:CG33814 (histone H2A)

GO term: somatic muscle development
The process whose specific outcome is the progression of the somatic muscle over time, from its formation to the mature structure. Somatic muscles are striated muscle structures that connect to the exoskeleton or cuticle.
Identifier: GO:0007525
Parent terms: is a muscle structure development
Child terms with annotated genes: larval somatic muscle development (56); adult somatic muscle development (17); somatic muscle attachment to chitin-based cuticle (20)
